# PMC5768349-oncotarget-08-113598.nxml--Target Down-Regulated mRNA

Organism: Homo sapiens
Source: Enrichr library Rummagene signatures
Set type: gene sets mined from supplementary tables of open-access papers
Resource: https://rummagene.com/

Labelled down (22):
- ADAMTS12 (ADAM metallopeptidase with thrombospondin type 1 motif 12)
- AJUBA (ajuba LIM protein)
- CACNB4 (calcium voltage-gated channel auxiliary subunit beta 4)
- CD40 (CD40 molecule)
- CELF2 (CUGBP Elav-like family member 2)
- COL12A1 (collagen type XII alpha 1 chain)
- E2F7 (E2F transcription factor 7)
- EPHA5 (EPH receptor A5)
- FGD4 (FYVE, RhoGEF and PH domain containing 4)
- JCAD (junctional cadherin 5 associated)
- KLF7 (KLF transcription factor 7)
- MOXD1 (monooxygenase DBH like 1)
- NT5DC3 (5'-nucleotidase domain containing 3)
- PDK4 (pyruvate dehydrogenase kinase 4)
- PID1 (phosphotyrosine interaction domain containing 1)
- PLAG1 (PLAG1 zinc finger)
- RAB3IP (RAB3A interacting protein)
- SEMA3A (semaphorin 3A)
- SIK1 (salt inducible kinase 1)
- SLC7A11 (solute carrier family 7 member 11)
- SOX11 (SRY-box transcription factor 11)
- SVIP (small VCP interacting protein)

Study: PMC5768349
